# Myeloid derived suppressor cell (MDSC), Pancreas, Pancreatic adenocarcinoma

Organism: Homo sapiens
Source: CellMarker 2.0
Tissue: Pancreas
Condition: Pancreatic adenocarcinoma

Marker genes (1):
- FOXP3 (forkhead box P3): experiment (PMID 31398337)

Cell Ontology: CL:0000889
Papers: Tumor Microbiome Diversity and Composition Influence Pancreatic Cancer Outcomes. Cell 2019 (PMID 31398337)
